# endoplasmic reticulum lumen

Organism: Homo sapiens
Source: Harmonizome dataset COMPARTMENTS Text-mining Protein Localization Evidence Scores
Set type: cellular component
Association: protein-cellular component associations from automated text-mining of biomedical literature
Measurement: association by text-mining

The volume enclosed by the membranes of the endoplasmic reticulum. (Gene Ontology, GO_0005788)

Genes (194):
ERN1, H6PD, CALR, CANX, ATF6, P4HB, SEC61A1, EIF2AK3, HSP90B1, HSD11B1, XBP1, ITPR1, HSPA4, HLA-B, KDELR1, EIF2S1, ITPR3, STIM1, TMTC2, HSPA5, APOB, SLC35D4, DERL1, SEL1L, MTTP,
SYVN1, EDEM1, KRTCAP2, SCAP, DNAJC3, DNAJB9, PIGB, SMR3B, G6PC1, SEC63, CASQ2, PIGZ, RPN1, PGAP6, VKORC1, OPCML, TOR1AIP2, CASQ1, DDOST, TAP2, SLC35A2, SEC62, TMX4, CRELD1, CES1,
SLC37A3, ABCB10, PIGW, NTM, COLGALT1, DNAJB14, DNAH8, SAMD8, PIGV, ALG13, SEPHS1, TFF3, CREB3L1, ALG14, TFF1, RPN2, ATL3, ORAI1, SLC33A1, ERP44, SLC37A2, MT4, ARV1, MOGS, TFF2,
DDIT3, PDIA3, FITM2, CHAC1, UBE2G1, TMX1, DNAJB12, OS9, DERL3, STIM2, EDEM2, TUSC3, FKBP7, RTN4, UBE2J1, AADAC, RESP18, TRDN, TSPAN16, ELK3, DGAT2, ATF4, G6PC3, RYR1, MBOAT4,
SELENOF, SOAT1, MANF, UBE2G2, SEC11A, UGT1A3, SLC38A4, OSTC, CES2, NALF2, FAF2, UGT1A7, UGT1A10, UGT1A4, UGT1A8, UGT1A5, PLOD3, ABCB8, UGT1A9, POMT2, LMF1, CIB3, ASPH, G6PC2, SSR2,
SLC37A1, HSD11B2, ZYX, ATP2A2, PIGM, SIL1, MBTPS1, GPR37, NFE2L1, EHF, POPDC1, UGT1A1, AQP1, ARHGEF16, PACS2, MGAT4C, HYOU1, MCFD2, ERLIN2, ABCB9, USH2A, VCP, RTN4R, DOLK, HLA-C,
CD3G, PDE6D, ATP13A1, DECR1, CREB3L4, TOR1A, SLC37A4, PRNP, SEC23A, ERLEC1, CREB3L3, TRAC, MIER1, KIF5B, AGPAT2, INS, LRPAP1, PIK3R2, ERO1A, LUM, MPDU1, PEMT, LETM1, CIDEC, TXN,
SOX1, ATP2A1, UGGT1, STT3A, AGL, CKAP4, SEC23B, ARSH, COL4A2, SCD, SDF4, CHMP2B, CALU, BIK, SALL1, PLIN2, SLN, PPP1R14A, MUC2
